Organism: Homo sapiens
Source: ChEA3 tissue library, retina
Content: genes co-expressed with the factor in samples of this tissue

Co-expressed genes (300):
PTPN3, KANK3, CPPED1, JAK3, PEDS1, RASGRP3, RDH13, OPA3, CCDC32, LYPD5, LRRC36, LRRC37A5P, LRMDA, NAA60, FAM181B, OR51G1, SLC7A7, MTCYBP7, AL353898.1, MXRA5Y, RP11-730A19.5, GPRASP3P1, PNPLA4, ICA1, TREM1,
SHANK1, MTCO2P31, ST13P12, OR6Y1, PSPN, USP17L16P, C9orf152, VWA7, LRRC77P, RP11-169D4.4, NWD1, FAM197Y7, SMR3B, ACSM5P1, OR5BB1P, TRGV8, GOLGA6L7, KIR2DL3, COL6A5, SLC22A9, SLC9A2, OR9G3P, GIMAP5, MANSC1, CPQ,
MTCYBP16, PRSS1, RP11-271K11.5, SPATA2P1, KLK10, MTND4P22, NUTF2P6, ERVFRD-3, RP11-368M16.3, DLGAP3, MMP24OS, MTND5P3, CCL28, AC092646.1, MTCO1P44, KCNJ5, MARVELD2, LYZL6, RP11-29O13.1, ADGRF2P, BCAS4, BTG4, MYO18B, AL049794.1, OR1C1,
CPM, AC079248.1, FAM153CP, OR1E2, C1orf210, PIGP, AFM, CR1L, OPRM1, PXMP4, SLC30A4, NPAP1P6, RBMY2BP, BP-2171C21.2, ITIH6, AKNAD1, CCNYL3, CD86, FBXO27, GOLGA6C, TMCO5B, HLA-F, FUT1, PRSS27, ANKRD13C-DT,
STPG1, BORCS8, ABCC6, TAT, TAAR4P, SLC16A1P1, ATAD3C, TSLIG3C, RP11-848P1.9, OFD1P1Y, ACR, RAC1P8, TRIM4, AP000949.1, HMGN1P19, RP1-151B14.9, KLC3, BPY2, BPY2B, BPY2C, HLA-DQB2, AC004824.1, AC004824.2, SSX3, OR2A9P,
IGHV5-78, PLA2G2D, MTND4LP12, NOS1, RP11-287F9.1, C3P1, OTOP1, RPL30P1, CH507-145C22.2, OTOA, CTC-250P20.1, OR2T3, ARL11, NOS3, ARHGAP42P5, OR4N2, CNKSR3, OR4C45, ZNF843, RP11-1281K21.10, IGHV3OR16-11, ZNF736P3Y, DPPA2P2, FAM197Y4, BANF2,
TMEM144, VN1R70P, OR4V1P, CYP4F3, FKBP6, KLK3, CLN3, UGT2B11, OR11G1P, ABCC12, AGGF1P5, KLHL6, GPR157, MEI1, TLR7, CEACAM22P, AC099799.1, OR2Z1, XCR1, MROH7, MTND6P14, OR5AZ1P, PGAM4P2, RP11-626K17.5, AC009237.4,
TDRD15, MTCO3P17, GSTA5, FRG2FP, SPTA1, SNRPGP16, RCSD1, OR6D1P, OR6K2, LY6G6E, SLC22A10, RP4-614C10.4, MX1, ANKRD30B, KRTAP26-1, PDILT, CFAP221, IL36B, RBMY2FP, CDC27P1, CH17-60O17.11, IGHVII-44-2D, MAGEA10, TRAV26-1, RAG1,
UPB1, RP11-846F4.6, RP11-814E24.1, CCL15, CFTRP1, MTCO3P10, MTND2P18, DUX4, MCOLN2, FGFR1OP2P1, MTND4P16, MTATP6P19, IGHVII-15-1, FBXO44, FAM3A, MEIOSIN, POLR1D, ADRB3, NIBAN3, CTB-88F18.2, CDH26, MZB1, CYB5A, CDY5P, CDY9P,
IGHV3-42, LPAL2, PRR27, GPX6, HYKK, TRGC1, RP11-527L4.9, IGHV3-30-2, SAGE1, MTND2P4, OR7D4, AACS, RPL12P22, DPPA4, UBTFL10, RP11-286N22.8, LILRB1, RPL31P57, AC097463.1, WFDC12, CATSPERB, RP11-167N24.3, RP11-74M13.3, MIA2, CTC-459F4.7,
RPL7L1P10, AC004980.9, SEL1L2, SKINT1L, TMEM105, MTND3P19, POTEG, FRG2JP, TRPM6, KIF6, IGHV3-37, AC016696.1, TANGO2, H2ACP1, RBMY2OP, RP11-321E2.12, MTATP6P17, CPEB1, MORN3, ZDHHC24, PRND, BSNDP4, FAM236A, OR5AR1, MTND1P15,
RP3-454G6.2, FAM197Y2, TDRD1, AL356289.1, RPS14P7, RP11-375N15.1, DIPK2B, AC005281.1, KIR3DP1, HMGB1P17, HLA-DPA1, GYPE, PHB1P14, CCN6, CD1E, TARM1, GRAMD2A, KRTAP6-2, ASB4, TMEM78, RPL12P10, SULT2A1, TMPRSS13, SLC7A15P, CYP4F35P

Transcription factor: ZFP92 (ZFP92 zinc finger protein)
